Organism: Homo sapiens
Source: Enrichr library DepMap WG CRISPR Screens Broad CellLines 2019
Set type: genes whose CRISPR knockout reduces the fitness of a cancer cell line
Resource: https://depmap.org/

Genes (298):
AAAS, ABHD17A, ACACA, ACD, ACSL3, ACTR3, ACTR5, ADCY3, AGAP2, AGO1, AHCYL1, AKR7A3, ANKRD11, ANKRD52, ANKS6, ARF1, ARHGAP9, ARHGEF7, ARID2, ARMC5, ATP1B3, ATP23, ATP5MC1, ATP5MG, ATP5PB,
ATP6V0D1, ATXN10, AUNIP, B3GNT3, BCDIN3D, BET1, BRAT1, BRD2, BRD8, BRPF1, BTAF1, BTBD17, C16orf86, C6orf15, CAMLG, CARM1, CCDC137, CCDC144A, CCDC144NL, CCS, CD2BP2, CDK12, CDS2, CDV3, CDYL,
CENPP, CEP68, CEP97, CHTOP, CKS1B, CNEP1R1, CNIH1, COIL, COQ5, COX11, COX18, CS, CTDNEP1, CYB5R4, DDI2, DDX19B, DDX39B, DERL2, DGKE, DIDO1, DMKN, DMRTA2, DPH2, DUSP1, E2F3,
EAF1, EFR3A, EIF5AL1, ELMO2, EPC2, ESCO2, ESPN, EXOC2, FAAP100, FAAP24, FANCA, FANCC, FANCF, FANCL, FANCM, FBXO42, FGFR1OP2, FIS1, FLII, FOXC2, FRG1, FSAF1, GABPB1, GEMIN2, GID4,
GIT2, GJB4, GNB2, GNPNAT1, GOLGA6L10, GPHRA, GPR61, HAO2, HCRTR1, HEXIM1, HNRNPCL1, IDH3A, IFNLR1, IGSF3, IMPA2, INO80B, INTS12, ITGAV, ITGB3, JHY, KAT14, KCNA10, KCNC4, KCNJ12, KDF1,
KHDRBS1, KIF18B, KRT17, KRTAP4-7, LARP1, LCMT1, LEMD3, LENG1, LGALS9B, LIG1, LIG3, LIN52, LMNB1, LSM10, LSM14A, LURAP1, MAEA, MAPK14, MAPKAP1, MDM2, MED31, MGAT1, MIEF2, MMACHC, MOGS,
MRPL44, MRPL46, MRPS28, MT2A, MTRNR2L1, MXRA7, MYG1, NAA30, NAGLU, NBL1, NDUFAF7, NDUFB7, NFATC2IP, NFE2L1, NFE2L3, NGLY1, NISCH, NSRP1, NSUN4, NT5C3B, NUFIP1, NUP50, NUP58, ODR4, OGFOD1,
OPA1, OR1E2, OR6C6, OSBP, OVCA2, OXA1L, PA2G4, PAK2, PALB2, PARN, PCNT, PCSK9, PDCL, PDCL3, PEF1, PGPEP1, PLEKHM1, PNISR, PNRC2, POLG, POLQ, PPHLN1, PRAMEF17, PRAMEF5, PRDX1,
PRKAR1A, PROCA1, PSAT1, PTMA, PTTG1, PXN, RAB18, RAB1B, RANBP1, RBIS, RBSN, REXO2, RFFL, RIF1, RITA1, RNASEH1, RPP25L, RPRD2, RSAD1, RTKN, SCAF4, SCPEP1, SCRN2, SCRT1, SETD5,
SGPP1, SLBP, SLC25A48, SLC35B2, SLC4A5, SLX9, SNRPB2, SP2, SPTSSA, STN1, STRA13, STX4, STXBP3, SURF4, TAF12, TAF1A, TAF3, TAMALIN, TBC1D28, TBC1D3F, TBL1XR1, TEFM, TEKT2, TEPSIN, TIGD1,
TIPRL, TLCD1, TM2D1, TM2D2, TMEM127, TMEM208, TMEM41B, TMEM82, TMEM97, TMT1A, TPTE2, TRMT10C, TRNP1, TSSK3, TSSK4, TUBA4A, TVP23C, TWF1, UBALD1, UBE2O, UBE2Q1, UBIAD1, USE1, USP1, USP14,
UXS1, VCL, VKORC1L1, VPS16, VPS45, VPS52, VPS54, VPS72, WASHC3, WASL, WDR48, WDR54, WWTR1, XRCC1, YAP1, YTHDF2, ZBTB39, ZBTB7A, ZNF133, ZNF174, ZNF593, ZSWIM7, ZZZ3

Gene list: M059K
